GO term: hindbrain tangential cell migration
Species: Mus musculus
Database: Gene Ontology annotations
Description: The migration of a cell in the hindbrain in which cells move orthogonal to the direction of radial migration.
Identifier: GO:0021934
Parent terms: is a cell migration in hindbrain
Child terms with annotated genes: cerebellar granule cell precursor tangential migration (2)
Aspect: biological process
Evidence codes: IEA electronic annotation; IMP mutant phenotype; ISO sequence orthology

Genes annotated directly (3):
- Ephb1 (Eph receptor B1): involved in, ISO; IEA
- Ephb2 (Eph receptor B2): involved in, ISO; IEA
- Phox2b (paired-like homeobox 2b): acts upstream of or within, IMP PMID:21068058

Further genes annotated to more specific terms (2):
- Plxna2 (plexin A2)
- Ttbk2 (tau tubulin kinase 2)
